Muggenthaler-Chowdhury-Chioza syndrome
Danio rerio, Alliance of Genome Resources disease annotations

A syndrome characterized by craniofacial dysmorphism, most consistently hypertelorism and a broad flat nose, myopia, and variable additional features including congenital cardiac anomalies, orofacial clefting, and hearing loss that has material basis in homozygous or compound heterozygous mutation in the HYAL2 gene on chromosome 3p21.

Identifier: DOID:0070805
Synonyms: FRONTONASAL DYSPLASIA AND MYOPIA WITH OR WITHOUT CARDIAC MALFORMATION AND CLEFT LIP/PALATE; HYAL2-RELATED DISORDER; MCCS
Parent terms: is a autosomal recessive disease; is a syndrome
Evidence codes: IEA electronic annotation

Associated genes (2):
- hyal2b (hyaluronidase 2b): implicated via orthology, IEA based on HYAL2 (Hsa)
- hyal2a (hyaluronidase 2a): implicated via orthology, IEA based on HYAL2 (Hsa)
